Compound: prednisolone
Species: Homo sapiens
Database: Probes & Drugs

Targets (12):
- NR3C1 (nuclear receptor subfamily 3 group C member 1): agonist; biochemical pActivity 8.15; cellular pActivity 7.81; drug target
- SERPINA6 (serpin family A member 6): biochemical pActivity 7.51
- GPBAR1 (G protein-coupled bile acid receptor 1): biochemical pActivity 6.6
- AR (androgen receptor): biochemical pActivity 5.56; cellular pActivity 5.04
- NR3C2 (nuclear receptor subfamily 3 group C member 2): agonist; biochemical pActivity 7.7; cellular pActivity 8.7
- ABCB11 (ATP binding cassette subfamily B member 11): biochemical pActivity 4.04
- TNF (tumor necrosis factor): biochemical pActivity 6.6
- GLUL (glutamate-ammonia ligase): cellular pActivity 7.5
- IL6 (interleukin 6): biochemical pActivity 8.38
- FABP1 (fatty acid binding protein 1): biochemical pActivity 5.58
- ADAM17 (ADAM metallopeptidase domain 17): biochemical pActivity 7.83
- PGR (progesterone receptor): biochemical pActivity 5.75; cellular pActivity 4.57
